BEAF-32 (Boundary element-associated factor of 32kD)
Drosophila melanogaster, TransmiR v3, ChIP-seq

Level 1: binding at a predicted promoter (139):
dme-bantam, dme-let-7, dme-mir-100, dme-mir-1003, dme-mir-1005, dme-mir-1006, dme-mir-1007, dme-mir-1008, dme-mir-1009, dme-mir-1012, dme-mir-1013, dme-mir-1015, dme-mir-1016, dme-mir-10404, dme-mir-11, dme-mir-11182, dme-mir-12, dme-mir-125, dme-mir-13a, dme-mir-13b-1, dme-mir-13b-2, dme-mir-14, dme-mir-190, dme-mir-193, dme-mir-2282,
dme-mir-2283, dme-mir-2489, dme-mir-2492, dme-mir-2493, dme-mir-2494, dme-mir-2495, dme-mir-2496, dme-mir-2497, dme-mir-2498, dme-mir-2500, dme-mir-2535b, dme-mir-275, dme-mir-276a, dme-mir-279, dme-mir-281-1, dme-mir-281-2, dme-mir-283, dme-mir-2a-1, dme-mir-2a-2, dme-mir-2b-1, dme-mir-2b-2, dme-mir-2c, dme-mir-303, dme-mir-304, dme-mir-305,
dme-mir-306, dme-mir-308, dme-mir-310, dme-mir-311, dme-mir-312, dme-mir-313, dme-mir-315, dme-mir-318, dme-mir-31a, dme-mir-31b, dme-mir-33, dme-mir-3641, dme-mir-3642, dme-mir-3643, dme-mir-3644, dme-mir-3645, dme-mir-375, dme-mir-4909, dme-mir-4911, dme-mir-4912, dme-mir-4913, dme-mir-4915, dme-mir-4918, dme-mir-4940, dme-mir-4942,
dme-mir-4948, dme-mir-4949, dme-mir-4951, dme-mir-4953, dme-mir-4954, dme-mir-4956, dme-mir-4957, dme-mir-4958, dme-mir-4960, dme-mir-4961, dme-mir-4962, dme-mir-4964, dme-mir-4965, dme-mir-4967, dme-mir-4968, dme-mir-4969, dme-mir-4970, dme-mir-4971, dme-mir-4972, dme-mir-4974, dme-mir-4975, dme-mir-4977, dme-mir-4978, dme-mir-4980, dme-mir-4981,
dme-mir-4984, dme-mir-4987, dme-mir-7, dme-mir-79, dme-mir-8, dme-mir-929, dme-mir-92a, dme-mir-92b, dme-mir-9370, dme-mir-9372, dme-mir-9374, dme-mir-9375, dme-mir-9377, dme-mir-9378, dme-mir-9379, dme-mir-9380, dme-mir-9382, dme-mir-9383, dme-mir-9384, dme-mir-965, dme-mir-966, dme-mir-967, dme-mir-970, dme-mir-980, dme-mir-982,
dme-mir-983-1, dme-mir-983-2, dme-mir-984, dme-mir-988, dme-mir-989, dme-mir-991, dme-mir-992, dme-mir-994, dme-mir-995, dme-mir-996, dme-mir-998, dme-mir-999, dme-mir-9b, dme-mir-9c
